microRNA set: GO0032593 insulin responsive compartment
Species: Rattus norvegicus
Database: miEAA, miRWalk GO mature

microRNAs (2):
rno-miR-133a-3p, rno-miR-133b-3p
